Disease: Anoctamin-5-related limb-girdle muscular dystrophy R12
Species: Homo sapiens
Database: Orphanet rare diseases and associated genes
Description: A form of limb-girdle muscular dystrophy most often characterized by an adult onset (but ranging from 11 to 51 years) of mainly proximal lower limb weakness, with difficulties standing on tiptoes being one of the initial signs. Proximal upper limb and distal lower limb weakness is also common, as well as atrophy of the quadriceps (most commonly), biceps brachii, and lower leg muscles. Calf hypertrophy has also been reported in some cases. LGMD2L progresses slowly, with most patients remaining ambulatory until late adulthood.
Identifier: ORPHA:206549
Parent terms: is a Autosomal recessive limb-girdle muscular dystrophy; is a Qualitative or quantitative defects of fukutin

Associated genes (1):
- ANO5 (anoctamin 5): disease-causing germline mutation(s), PMID:20301582
